GO term: response to interleukin-15
Species: Rattus norvegicus
Database: Gene Ontology annotations
Description: Any process that results in a change in state or activity of a cell or an organism (in terms of movement, secretion, enzyme production, gene expression, etc.) as a result of an interleukin-15 stimulus.
Identifier: GO:0070672
Synonyms: response to IL-15
Parent terms: is a response to cytokine
Child terms with annotated genes: cellular response to interleukin-15 (10)
Aspect: biological process
Evidence codes: IEP expression pattern; ISO sequence orthology

Genes annotated directly (2):
- Stat5b (signal transducer and activator of transcription 5B): acts upstream of or within, ISO
- Acsl4 (acyl-CoA synthetase long-chain family member 4): involved in, IEP PMID:18239634

Further genes annotated to more specific terms (10):
- Il15 (interleukin 15)
- Plcb1 (phospholipase C beta 1)
- Il15ra (interleukin 15 receptor subunit alpha)
- Stat5a (signal transducer and activator of transcription 5A)
- Stat3 (signal transducer and activator of transcription 3)
- Il2rb (interleukin 2 receptor subunit beta)
- Il2rg (interleukin 2 receptor subunit gamma)
- Cd4 (Cd4 molecule)
- Jak3 (Janus kinase 3)
- Jak1 (Janus kinase 1)
